Organism: Canis lupus familiaris
Source: Gene Ontology annotations
Aspect: biological process
Evidence codes: IEA electronic annotation

Genes annotated directly: involved in, IEA (4):
URAD, XDH, NT5C1A, NT5C

GO term: dGMP catabolic process
The chemical reactions and pathways resulting in the breakdown of dGMP, deoxyguanosine monophosphate (2'-deoxyguanosine 5'-phosphate).
Identifier: GO:0046055
Synonyms: dGMP breakdown; dGMP catabolism; dGMP degradation
Parent terms: is a purine deoxyribonucleotide catabolic process; is a purine deoxyribonucleoside monophosphate catabolic process; is a dGMP metabolic process
